negative regulation of regulatory ncRNA-mediated heterochromatin formation
Pseudomonas aeruginosa PAO1, Gene Ontology annotations

Any process that decreases the frequency, rate or extent of non-coding RNA-mediated heterochromatin formation.

Identifier: GO:0060906
Synonyms: negative regulation of ncRNA-mediated heterochromatin formation; negative regulation of RNAi-mediated heterochromatin assembly
Parent terms: is a regulation of regulatory ncRNA-mediated heterochromatin formation; is a negative regulation of heterochromatin formation; is a negative regulation of gene silencing by regulatory ncRNA
Regulates: negatively regulates regulatory ncRNA-mediated heterochromatin formation
Aspect: biological process
Evidence codes: IBA biological aspect of ancestor

Genes annotated directly (1):
- PA1575 (hypothetical protein): involved in, IBA
